KAT5
Homo sapiens, Enrichr library Enrichr Submissions TF-Gene Coocurrence

Set type: genes that most often occur with a transcription factor in gene lists submitted by users
Resource: http://amp.pharm.mssm.edu/Enrichr

Genes (299):
ACTB, ACTG1, AKT1, ALDOA, APEX1, APP, ARFGAP2, ARID1A, ATF3, ATF4, ATP5F1B, AURKB, B3GNT2, BANF1, BAX, BCL2, BCL2L1, BHLHE40, BIN1, BRCA1, BRD2, BSG, BTG1, BTG2, CALR,
CAND1, CAPN2, CARM1, CCND1, CDC37, CDK1, CDK2, CDK4, CDKN1A, CDKN1B, CEBPB, CEBPD, CFL1, CHD4, CHEK2, CIRBP, CITED2, CLTC, CREB1, CREBBP, CRK, CSNK1A1, CSNK1D, CSNK2A1, CSTB,
CTDSP2, CTNNB1, CTSD, DAXX, DDIT3, DDIT4, DDOST, DDR2, DDX39A, DHX8, DNMT1, DNPEP, DRAP1, DUSP1, E2F1, EEF2, EFNA2, EGFR, EGR1, EIF3B, EIF3G, EIF4G1, ENO1, EP300, EPRS1,
ERBB2, ESR1, ESRRA, EWSR1, EZR, FANCA, FASN, FDPS, FEN1, FKBP2, FLNB, FOS, FOSL1, FOSL2, FOXO3, FTH1, FURIN, GADD45A, GAPDH, GDF15, GOT1, GPI, GPX4, GRB2, GRN,
GSK3B, GTF2B, GTPBP4, H2AX, HDAC1, HDAC2, HDAC3, HDAC4, HGS, HHAT, HIF1A, HMGA1, HMGB1, HNRNPF, HNRNPU, HOOK1, HOOK2, HSP90AA1, HSP90AB1, HSPA5, HSPA8, HSPA9, HSPD1, HYOU1, ICAM1,
ID2, IGF1R, IL6ST, ILF3, IMPDH2, IRF1, IRS2, ITGB1, ITM2C, JAK2, JARID2, JUN, JUNB, JUND, KAT2B, KAT7, KCNH4, KDM1A, KEAP1, KLC1, KLF4, KLF6, KPNB1, LMNA, LRIG1,
MAPK1, MAPK14, MAPK3, MAPK8, MAT2A, MAX, MCL1, MCM2, MCM7, MCRS1, MDM2, MED1, MEN1, MLF2, MRPS12, MRPS7, MRTFA, MTA1, MTOR, MUS81, MYBBP1A, MYC, NAPSA, NCOA1, NCOA3,
NCOR1, NCOR2, NFKB1, NFKB2, NFKBIA, NOTCH1, NPM1, NR3C1, NR5A1, NRAS, NSD1, NUCLEOLIN, P4HB, PARP1, PCNA, PDPK1, PER1, PFKM, PFN1, PIGU, PIK3R1, PKM, PKN1, PLK1, PML,
POLR1B, POLR1G, POLR2A, PPP1CA, PPP1R15A, PPP2R1A, PPP5C, PRKCD, PRKCSH, PRMT1, PRNP, PRPF19, PSMC3, PTBP1, PTEN, PTK2, PTPN1, PXDN, RAF1, RARA, RB1, RBBP4, RBM39, RELA, RHOA,
RHOB, RNASEH2C, RPL18, RPL3, RPS3, RPS6KB1, RPS9, RUNX1, RUVBL1, RUVBL2, SARS1, SART1, SERBP1, SF1, SF3B1, SF3B2, SFPQ, SHC1, SIN3A, SIRT1, SLC1A5, SLC3A2, SMAD2, SMAD3, SMAD7,
SMARCA2, SMARCA4, SMARCB1, SMARCC2, SOAT2, SOCS3, SOX4, SP1, SQSTM1, SRC, SRCAP, SREBF1, STAT1, STAT3, STAT5A, STIP1, STK11, STUB1, STX5, TCF3, TCF7L2, TNFRSF1A, TOP2A, TP53, TRAF3,
TRIM28, TRRAP, TUBA4A, TUBB, TUBG1, TUFM, UBB, UBC, UBE2D3, UBE2I, UBTF, VCP, VDR, VEGFA, VIM, XPO1, XRCC6, YBX1, YWHAE, YWHAQ, YWHAZ, YY1, ZFP36L1, ZMYND8
